Organism: Dictyostelium discoideum
Source: Gene Ontology annotations
Aspect: biological process
Evidence codes: IBA biological aspect of ancestor

Genes annotated directly (1):
- abhd (abhydrolase domain-containing protein): involved in, IBA

GO term: medium-chain fatty acid biosynthetic process
The chemical reactions and pathways resulting in the formation of a medium-chain fatty acid. A medium-chain fatty acid has an aliphatic tail containing 6 to 12 carbons.
Identifier: GO:0051792
Synonyms: medium chain fatty acid biosynthesis; medium chain fatty acid biosynthetic process; medium-chain fatty acid anabolism; medium-chain fatty acid biosynthesis; medium-chain fatty acid formation; medium-chain fatty acid synthesis
Parent terms: is a fatty acid biosynthetic process; is a medium-chain fatty acid metabolic process
